Organism: Mus musculus
Source: Mouse Genome Informatics, Mammalian Phenotype annotations of single-gene genotypes

Genes whose perturbation gives this phenotype (6):
- Hsd17b14 (hydroxysteroid (17-beta) dehydrogenase 14): Hsd17b14<tm1Lex>/Hsd17b14<tm1Lex>
- B4galt5 (UDP-Gal:betaGlcNAc beta 1,4-galactosyltransferase, polypeptide 5): B4galt5<Gt(OST202518)Lex>/B4galt5<+>
- Ulk2 (unc-51 like kinase 2): Ulk2<tm1Lex>/Ulk2<tm1Lex>
- Emc7 (ER membrane protein complex subunit 7): Emc7<tm1Lex>/Emc7<+>
- Dlg4 (discs large MAGUK scaffold protein 4): Dlg4<tm2.1Grnt>/Dlg4<tm2.1Grnt> PMID:20952458
- Gtf2ird1 (general transcription factor II I repeat domain-containing 1): Gtf2ird1<Tg(Alb1-Myc)166.8Sst>/Gtf2ird1<Tg(Alb1-Myc)166.8Sst> PMID:22652393

Phenotype: increased response to stress-induced hyperthermia
greater increase or faster than expected increase in core body termperature in response to stress or anticipatory anxiety
Identifier: MP:0010166
Synonyms: increased SIH response
Parent terms: is a abnormal response to stress-induced hyperthermia
